GO term: testosterone biosynthetic process
Species: Bos taurus
Database: Gene Ontology annotations
Description: The chemical reactions and pathways resulting in the formation of testosterone, an androgen having 17beta-hydroxy and 3-oxo groups, together with unsaturation at C-4 C-5.
Identifier: GO:0061370
Parent terms: is a steroid biosynthetic process; is a ketone biosynthetic process; is a olefinic compound biosynthetic process
Aspect: biological process
Evidence codes: IEA electronic annotation

Genes annotated directly (1):
- HSD17B1 (hydroxysteroid 17-beta dehydrogenase 1): involved in, IEA
